# engulfment variant WBPhenotype:0000885

Organism: Caenorhabditis elegans
Source: WormEnrichr library Phenotypes WormBase 2018
Set type: genes associated with a phenotype

Genes (94):
- dyci-1 (WD_REPEATS_REGION domain-containing protein)
- ced-7 (ABC transporter ced-7;ABC transporter domain-containing protein)
- Y54E10BR.2 (ADP-ribosylation factor-related protein 1)
- atg-13 (Autophagy-related protein 13 homolog)
- pcyt-1 (Putative choline-phosphate cytidylyltransferase;choline-phosphate cytidylyltransferase)
- rege-1 (Endoribonuclease rege-1)
- rab-10 (Ras-related protein Rab-10)
- stim-1 (Stromal interaction molecule 1)
- mtm-1 (Phosphatidylinositol-3,5-bisphosphate 3-phosphatase mtm-1)
- rab-5 (small monomeric GTPase)
- spd-2 (Spindle-defective protein 2)
- rac-2 (Ras-related protein rac-2)
- swd-2.2 (WD_REPEATS_REGION domain-containing protein)
- cir-1 (CBF1-interacting co-repressor CIR N-terminal domain-containing protein)
- atg-7 (Ubiquitin-like modifier-activating enzyme ATG7)
- vps-4 (vesicle-fusing ATPase)
- F21F3.2 (Protein kinase domain-containing protein)
- rac-3 (pseudo)
- dld-1 (Dihydrolipoyl dehydrogenase, mitochondrial)
- kin-2 (cAMP-dependent protein kinase regulatory subunit)
- sys-1 (Beta-catenin homolog sys-1)
- atg-2 (Autophagy-related protein 2)
- W03C9.5 (PTK2)
- rab-7 (Ras-related protein Rab-7a)
- F26E4.4 (DNA-directed RNA polymerase III subunit RPC4)
- ptpn-22 (Protein-tyrosine-phosphatase)
- del-1 (Amiloride-sensitive sodium channel subunit alpha;Degenerin del-1)
- ced-6 (Cell death protein 6)
- ced-2 (Cell death abnormality protein 2;SH3 domain-containing protein)
- blmp-1 (B lymphocyte-induced maturation protein 1 homolog)
- B0511.6 (ATP-dependent RNA helicase)
- slcf-1 (MFS domain-containing protein)
- arx-7 (Actin-related protein 2/3 complex subunit 5)
- unc-87 (Protein unc-87)
- jhdm-1 (JmjC domain-containing histone demethylation protein 1)
- tfg-1 (Protein tfg-1)
- arx-2 (Actin-related protein 2)
- C28A5.6 (Protein kinase domain-containing protein)
- sel-15 (Protein kinase domain-containing protein)
- npp-6 (NUP160 middle TPR domain-containing protein)
- cyp-14A4 (CYtochrome P450 family)
- mcm-4 (DNA replication licensing factor mcm-4)
- bec-1 (Beclin homolog)
- rpoa-2 (DNA-directed RNA polymerase I subunit RPA2 homolog)
- unc-108 (Ras-related protein Rab-2)
- nxt-1 (NTF2-related export protein)
- rpb-7 (DNA-directed RNA polymerase II subunit RPB7)
- sep-1 (Separin homolog sep-1)
- unc-59 (Septin)
- vps-34 (Phosphatidylinositol 3-kinase catalytic subunit type 3)
- ced-10 (Ras-related protein ced-10)
- hlh-11 (Helix-loop-helix protein 11)
- pri-2 (DNA primase large subunit)
- atg-3 (Ubiquitin-like-conjugating enzyme ATG3)
- F40F12.8 (pseudo)
- sax-2 (MOR2-PAG1_N domain-containing protein;Protein furry C-terminal domain-containing protein)
- atg-18 (Autophagy-related protein 18)
- rme-8 (J domain-containing protein)
- dyn-1 (Dynamin)
- agef-1 (SEC7 domain-containing protein)
- ced-5 (Dedicator of cytokinesis protein 1)
- glf-1 (Amine oxidase domain-containing protein)
- arx-6 (putative actin-related protein 2/3 complex subunit 4)
- F49F1.5 (ShKT domain-containing protein)
- ced-1 (Cell death abnormality protein 1)
- wip-1 (WH2 domain-containing protein)
- arx-5 (putative actin-related protein 2/3 complex subunit 3)
- egl-15 (Myoblast growth factor receptor egl-15;receptor protein-tyrosine kinase)
- lpd-3 (Bridge-like lipid transfer protein family member 1 C-terminal domain-containing protein)
- arx-3 (Actin-related protein 2/3 complex subunit)
- abi-1 (SH3 domain-containing protein)
- ttr-37 (Transthyretin-like family protein)
- adt-2 (A disintegrin and metalloproteinase with thrombospondin motifs adt-2;Peptidase M12B domain-containing protein)
- dlc-1 (Dynein light chain 1, cytoplasmic)
- F25B5.6 (Putative folylpolyglutamate synthase)
- epg-8 (MRG domain-containing protein)
- nex-1 (Annexin)
- nex-2 (Annexin)
- nhr-23 (Nuclear hormone receptor family member nhr-23)
- jph-1 (Junctophilin-1)
- ptr-4 (SSD domain-containing protein)
- pdr-1 (E3 ubiquitin-protein ligase parkin;RBR-type E3 ubiquitin transferase;Ubiquitin-like domain-containing protein)
- ced-3 (Cell death protein 3 subunit p17)
- vha-15 (putative V-type proton ATPase subunit H 2)
- affl-2 (AF4/FMR2 C-terminal homology domain-containing protein)
- scrm-1 (Phospholipid scramblase)
- F53E2.2 (Actin-depolymerizing factor 1)
- ced-8 (Cell death abnormality protein 8)
- ced-12 (Cell death abnormality protein 12)
- unc-51 (Serine/threonine-protein kinase unc-51)
- T19E7.24 (ncRNA)
- sdz-27 (SKN-1 Dependent Zygotic transcript)
- nuo-6 (NADH dehydrogenase)
- gln-2 (putative glutamine synthetase)
